Organism: Danio rerio
Source: Alliance of Genome Resources disease annotations
Evidence codes: IEA electronic annotation

Associated genes (2):
- gria3b (glutamate ionotropic receptor AMPA type subunit 3b): implicated via orthology, IEA based on GRIA3 (Hsa)
- gria3a (glutamate ionotropic receptor AMPA type subunit 3a): implicated via orthology, IEA based on GRIA3 (Hsa)

Disease: syndromic X-linked intellectual disability 94
A syndromic X-linked intellectual disability characterized by moderate intellectual disability with variable occurrence of asthenic body habitus, dysmorphic features, autistic features, macrocephaly, seizures, myoclonic jerks, and hyporeflexia that has material basis in mutation in the GRIA3 gene on chromosome Xq25.
Identifier: DOID:0060823
Synonyms: disrupted sleep-wake cycle with developmental delay and learning difficulty; GRIA3-RELATED CONDITION; MENTAL RETARDATION, X-LINKED, SYNDROMIC 29; mental retardation, X-linked, syndromic, Wu type; MRX94; MRXS29
Parent terms: is a syndromic X-linked intellectual disability
